Phenotype: Ivory epiphyses of the phalanges of the hand
Species: Homo sapiens
Database: Human Phenotype Ontology gene annotations
Description: Sclerosis of the epiphyses of the phalanges of the fingers, leading to an increased degree of radiopacity (white or ivory appearance) in X-rays.
Identifier: HP:0010234
Synonyms: Increased bone density of end part of the hand bones; Ivory epiphyses of the fingers; Sclerotic ivory phalangeal epiphyses
Parent terms: is a Abnormal epiphysis morphology of the phalanges of the hand; is a Ivory epiphyses; is a Sclerosis of finger phalanx
Child terms with annotated genes: Ivory epiphyses of the distal phalanges of the hand (2)

Genes with this phenotype in their diseases (4):
- EIF2AK3 (eukaryotic translation initiation factor 2 alpha kinase 3): Wolcott-Rallison syndrome (OMIM:226980)
- ERCC6 (ERCC excision repair 6, chromatin remodeling factor): Cockayne syndrome type 2 (OMIM:133540)
- ERCC8 (ERCC excision repair 8, CSA ubiquitin ligase complex subunit): Cockayne syndrome type 1 (OMIM:216400)
- TONSL (tonsoku like, DNA repair protein): SPONASTRIME dysplasia (ORPHA:93357, occasional)

Further genes annotated to more specific terms (2):
- SRCAP (Snf2 related CREBBP activator protein)
- TRPS1 (transcriptional repressor GATA binding 1)
